shell calcification
Gallus gallus, Gene Ontology annotations

The precipitation of calcium carbonate onto the organic matrix of a shell, such as a mollusc shell.

Identifier: GO:0031215
Parent terms: is a biomineral tissue development; is a animal gross anatomical part developmental process
Aspect: biological process
Evidence codes: IEP expression pattern; TAS traceable author statement

Genes annotated directly (2):
- MEPE (matrix extracellular phosphoglycoprotein): involved in, IEP PMID:10551857; TAS PMID:10551857
- Q9PRS8: involved in, TAS PMID:15762638; TAS PMID:7648490
